Organism: Caenorhabditis elegans
Source: WormEnrichr library GO Biological Process AutoRIF Predicted zscore
Set type: genes predicted for the term from their co-expression with genes already linked to it

Genes (200):
aat-5, ace-2, acs-17, acy-3, aex-3, afd-1, akap-1, alg-1, apl-1, asd-2, atgp-1, bam-2, bar-1, blmp-1, C02B10.3, C14A4.12, C17H11.6, C34F6.10, camt-1, ccch-1, cdh-1, ceh-18, crim-1, daf-8, dapk-1,
ddr-2, deb-1, dep-1, din-1, dip-2, dlk-1, dnbp-1, dnj-20, dyc-1, dys-1, egl-10, egl-15, egl-19, egl-44, egl-8, emb-9, eps-8, F26F12.3, F28C1.3, F32B5.7, F33G12.6, F39C12.1, F43B10.1, F46G10.2, F55H12.3,
fdgt-1, feh-1, fln-2, frl-1, frm-1, frm-5.1, frm-7, fut-8, gcy-28, gei-1, gon-1, gon-2, gtl-1, hda-4, hex-2, hif-1, hir-1, hlb-1, hlh-30, hum-7, ifbp-1, iff-2, ifo-1, inx-1, inx-5,
ist-1, itr-1, itx-1, jac-1, jph-1, K03A11.5, K05F1.6, kcc-2, ketn-1, kin-2, kin-29, kin-36, klp-4, kpc-1, lec-3, let-23, let-805, lev-10, lin-14, lin-17, lin-18, lin-59, lrp-2, M02E1.1, mab-31,
mca-2, mca-3, mef-2, mgl-2, mig-38, miz-1, mlk-1, mnk-1, mpz-1, mrp-1, mth-1, myo-2, ncr-1, ncx-2, nep-2, nhr-1, nhr-119, nhr-14, nhr-173, nhr-3, nhr-45, nhr-5, nhr-88, nhr-97, nhx-4,
nkb-1, nsy-1, par-1, pat-12, pat-2, pde-6, pef-1, pes-4, pes-7, pitp-1, plc-1, plx-1, plx-2, pqn-62, pry-1, pssy-1, ptp-1, ptp-3, rbc-1, rgl-1, rhgf-3, rig-3, rpm-1, rskn-2, saeg-1,
sca-1, scd-1, sek-1, sem-4, shn-1, slo-1, sma-10, sma-9, snf-3, somi-1, spc-1, spv-1, sup-37, T04B8.5, T13H5.1, T23F2.2, tax-6, tmem-184, tom-1, tpa-1, tps-1, tub-2, twk-8, unc-103, unc-13,
unc-16, unc-33, unc-36, unc-44, unc-53, unc-68, unc-70, unc-73, unc-82, unc-83, unc-89, unc-9, vab-10, vhp-1, W06H8.6, wdfy-3, wdr-62, Y15E3A.4, Y34B4A.4, Y43E12A.2, Y64G10A.7, ZC190.4, zfh-2, zfp-1, zoo-1

Set: lipid biosynthetic process (GO:0008610)
